GO term: regulation of secondary heart field cardioblast proliferation
Species: Mus musculus
Database: Gene Ontology annotations
Description: Any process that modulates the frequency, rate or extent of cardioblast proliferation in the second heart field. A cardioblast is a cardiac precursor cell. It is a cell that has been committed to a cardiac fate, but will undergo more cell division rather than terminally differentiating. The secondary heart field is the region of the heart that will form the majority of the mesodermal component of the right ventricle, the arterial pole (outflow tract) and the venous pole (inflow tract).
Identifier: GO:0003266
Synonyms: regulation of second heart field cardioblast proliferation; regulation of SHF cardioblast proliferation
Parent terms: is a regulation of cardioblast proliferation
Child terms with annotated genes: positive regulation of secondary heart field cardioblast proliferation (5)
Aspect: biological process
Evidence codes: IDA direct assay; IMP mutant phenotype

Genes annotated directly (4):
- Ctnnb1 (catenin beta 1): acts upstream of or within, IDA PMID:19620969
- Hand2 (heart and neural crest derivatives expressed 2): involved in, IMP PMID:19008477
- Hes1 (hes family bHLH transcription factor 1): acts upstream of or within, IMP (occurs in heart) PMID:19609448
- Isl1 (ISL1 transcription factor, LIM/homeodomain): acts upstream of or within, IMP (occurs in embryo) PMID:19620969

Further genes annotated to more specific terms (5):
- Eya1 (EYA transcriptional coactivator and phosphatase 1)
- Gng5 (G protein subunit gamma 5)
- Six1 (sine oculis-related homeobox 1)
- Tbx1 (T-box 1)
- Tbx5 (T-box 5)
